Set: XBP1 human tf ARCHS4 coexpression
Species: Homo sapiens
Database: Enrichr library ARCHS4 TFs Coexp
Set type: genes whose expression correlates most with the named gene across public RNA-seq samples
Resource: http://amp.pharm.mssm.edu/archs4

Genes (299):
ABCC11, ABHD2, AC234582.1, ACADVL, ACTG1P14, ADAM15, AGR2, AGR3, AKT1, ALDH3B2, ANXA9, AP1M2, APH1A, APPBP2, ARHGEF16, ARRDC1, ATP1A1, ATP2C2, ATP6AP1, ATP8A2P1, ATP8B1, ATXN1L, AZGP1, BAMBI, BCAM,
BCAS3, BICDL2, BLTP2, BMP7, BRIP1, BSPRY, BST2, BTG2, CA12, CACNA1H, CACNG4, CANT1, CAPN9, CBX4, CCDC47, CCDC78, CDC42BPG, CDC50B, CDH1, CDKN1A, CDS1, CDYL2, CELSR1, CELSR2, CENPB,
CEP170B, CERS2, CGN, CLDN3, CLDN4, CLDN7, CLTC, COPG1, CORO1B, CPT1A, CRACR2B, CREB3L4, CSDE1, CXCL17, CYB561, CYP4Z1, DCLRE1B, DDR1, DEGS2, DNPEP, DPP7, DYNC2I2, EEF1D, EEIG1, ELAPOR1,
ELF3, ELMO3, EMP2, ENSA, EPCAM, EPHB4, EPN3, EPS8L2, ERBB3, ERGIC1, ERMP1, ESR1, ESR2, ESRP2, F11R, FAM120A, FKBP4, FXYD3, G6PD, GALNT3, GALNT6, GATA3, GFRA1, GJD3, GNB2,
GOLPH3, GPR160, GREB1, GRHL2, GRINA, GSE1, H2AJ, HDLBP, HEATR6, HID1, HIPK1, HMG20B, HOXC11, HOXC13, HSPB1, IDH2, IGHV3-15, IGHV3-74, IGKV3-20, IGSF3, IL17RC, INHBB, INPPL1, IQANK1, IRX3,
IRX5, JPT2, JUP, KAZALD1, KCTD3, KHNYN, KREMEN2, KRT18, KRT19, KRT8, KRT80, LLGL2, LMAN2, LRATD2, LSR, LURAP1L, MAF1, MAL2, MAZ, MBOAT1, MBTPS1, MCCC2, MLPH, MOGS, MREG,
MSX2, MTCO1P42, MUC1, MYH14, MYO5B, MYO5C, N4BP3, NAT1, NBPF4, NCOA3, NECTIN2, NELFCD, NHERF1, NHERF2, NHSL3, NPDC1, NPEPL1, NRAS, OVOL1, P2RY2, P4HB, PARD6B, PCNX3, PDIA3, PFKL,
PIEZO1, PIM3, PIP, PKP3, PLEKHF2, PLEKHS1, PLK2, PLXNB2, PPM1D, PPP1R3D, PREX1, PRLR, PRMT6, PRR15, PRR15L, PRSS22, PSMD6, PTPA, PWWP2B, RAB1B, RAB25, RAD23B, RARA, REPIN1, RET,
RGL2, RHBDF1, RHOB, RHPN1, RNF139, RPN1, RPS2P5, RPS6KB1, RTN4RL1, RUSF1, SACK1B, SACK1H, SCAMP2, SCGB1D2, SCGB2A2, SCUBE2, SEC16A, SEC61A1, SEMA3C, SEPHS2, SERP1, SH3GLB2, SIAH2, SLC1A5, SLC22A5,
SLC25A10, SLC25A24, SLC27A2, SLC2A4RG, SLC30A1, SLC37A1, SLC39A6, SLC39A7, SLC44A4, SLC6A14, SLC7A2, SLC9A2, SMARCD2, SMIM14, SOWAHB, SPDEF, SPINT1, SPINT2, SPTSSB, SREBF1, SRPRA, SRSF9, SSH3, ST14, STARD10,
STC2, SULF2, SUMO3, SURF4, SYNGR2, SYTL2, SYVN1, TACSTD2, TBC1D9, TBC1D9B, TBX2, TC2N, TFAP2C, TFF1, TFF3, THEM6, TJP3, TM9SF3, TMBIM6, TMC4, TMED3, TMED9, TMEM125, TMEM164, TMEM184A,
TMEM214, TMEM64, TRAF7, TRIM25, TRIM37, TRPS1, TSKU, TSPAN1, TSPAN13, TSPAN15, TTC39A, TXNDC11, UBE2Z, UGDH, USP32, VANGL1, VMP1, VPS37C, ZBTB42, ZBTB7B, ZFP36L2, ZG16B, ZNF217, ZNF768
